EBF3 (EBF transcription factor 3)
Homo sapiens, ChEA3 tissue library, lung

Content: genes co-expressed with the factor in samples of this tissue

Co-expressed genes (300):
IGFBPL1, VWCE, AMPH, INSYN2B, CNIH2, PAMR1, KIF5C, SCG2, MAPK8IP1, INSRR, PRDM8, SNCB, NHLH2, RASL11B, BARHL1, HSPA12A, NRXN2, ANGPTL2, CRACD, RCOR2, PCBP4, PRPH2, TAC3, CHN1, ATP2B3,
UNC5A, FRMPD4, RNF112, FBXL7, GRIK2, PGA5, CRYBB2, TMEM151B, PPFIA4, CHRNA1, FERD3L, NTF3, LZTS1, GK2, P3H1, CBLN1, FAM222A, CSRP2, UNC5B, NCS1, TCEAL7, CABP7, MCC, GLT8D2, DBN1,
SALL1, ATP1A3, PCOLCE, TMEM121B, TUB, SLC17A6, ELAVL2, NEUROG2, APBA2, NKAIN1, BRSK1, DRD2, ECM1, CEND1, SNCAIP, KCNC1, IGLVIVOR22-1, MPP2, GRM2, SSBP3, ANK2, RGS8, STMN4, ATP6V1G2, PDZRN3,
KLHL40, DACT1, CAV3, TUBA1A, HAPLN4, CHRM4, INSM1, SGCD, TMOD2, NFE2L3P1, MTCL2, FMOD, XXBAC-BPG248L24.12, SLC8A2, ZDHHC22, TMEM151A, KRTAP1-5, SPMAP2, KCNK12, FZD9, ASIC1, ZCCHC24, RPSAP63, PGM3, CRMP1,
XKR7, CLMP, GPSM1, TSHZ3, GPRIN1, TMEM240, BRSK2, RBM24, WFIKKN2, CCL7, EPHA8, KCNQ2, MAP1A, PPP1R11P1, MAP2K1P1, TMX2-CTNND1, RARRES2P7, CHD5, CNRIP1, HES6, ZBTB18, DRP2, CITED1, TRIM9, DCX,
RP11-93L14.1, CCL8, SCRT1, CACNA2D1, ALDH1L2, ZFTA, ARHGEF25, DPYSL5, CCL11, AC092159.1, CAMKV, ZIC5, DLL3, CPZ, ARSB, SEPTIN11, ADAMTS7, SCG3, FBXO10, CCDC177, ENOX1, BMP4, S1PR3, RELL1, NEUROD4,
CDK5R2, SEPTIN3, ITGA7, BCL7A, RBFOX2, RUNX1T1, SLC18A3, UNC13A, DDR2, FKBP7, HEPACAM2, KRTAP4-2, GS1-124K5.9, TTLL7, SEMA6D, MAP1B, VASH2, SHD, ZIC2, SEC31A, ACTN3, NEUROD6, COL13A1, LRRC17, FEZF1,
ARID3C, ATP5F1AP7, TSPAN9, FKBP10, ACAP3, MASP1, CDK5R1, AC009014.3, PIGUP1, C14orf132, SNPH, AC138649.1, CCDC188, DLG4, POPDC1, BTBD17, KIF1A, RP6-191P20.3, CAVIN4, SH3PXD2A, MYOC, SSTR3, NRBF2P3, CCN4, OLFML3,
DISP3, THY1, HS6ST1, SLC26A10P, CHRNA3, CCL2, FAP, AC009133.22, RP11-439L8.2, DIRAS3, CKMT2, TMEM198, KLHDC8A, RCN3, LAYN, SCN8A, NCAM1, SNAI1P1, COXFA4L2, PPFIA2, ACTL6B, CACNA1B, CEP170, DPYSL4, AKR1B1P7,
NNAT, PPP2R1B, TMEM169, DDB1, CBFA2T2, MMP2, C1QL1, ZNF106, RP3-437C15.1, CCDC92B, KRTAP1-3, PLOD1, PDGFRB, KCNJ4, GPR6, DSEL, TPT1P2, P3H3, CLTCL1, GTF3C1, RHBDL3, GDF11, CTC-563A5.4, FRZB, FNDC5,
NETO1, CPLX1, SACS, ANTXR2, KIF5A, RAB39A, MACO1, MTCL3, SYPL2, SH3RF3, SLC6A17, CD248, CTIF, NTN3, KRTAP4-4, PTK7, CNTN2, SNAP91, POLR3DP1, TMTC1, SYT7, RAB11FIP5, TRAK2, GRM4, TBC1D16,
MARCKSL1, B3GALT2, NGB, GPC2, PTPRS, PPM1E, LRCH2, SCN5A, SSR3, AC007919.18, PCDHGA7, BOC, COL1A2, CPT1C, ARNT2, FAM171A1, GNG3, SEMA6B, MLLT11, CTD-2313D3.1, ACTC1, RFTN2, TAS1R1, FAM171A2, LINC02693
